Organism: Mus musculus
Source: Mouse Genome Informatics, Mammalian Phenotype annotations of single-gene genotypes

Genes whose perturbation gives this phenotype (1):
- Tcf15 (transcription factor 15): Tcf15<tm1Eno>/Tcf15<tm1Eno> PMID:8955271

Phenotype: absent dermatome
absence of the mesoderm that is derived from the somite that is fated to become the dermis
Identifier: MP:0012248
Synonyms: absent cutis plate; absent dermatomal mesenchyme
Parent terms: is a abnormal dermatome morphology
